Disease: placental site trophoblastic tumor
Species: Danio rerio
Database: Alliance of Genome Resources disease annotations
Description: A choriocarcinoma that is characterized by low beta-hCG levels and arises from neoplastic transformation of intermediate trophoblastic cells.
Identifier: DOID:3596
Synonyms: placental-site gestational trophoblastic neoplasm; placental-site trophoblastic tumors; placental site trophoblastic tumour; placental trophoblastic tumor; placental trophoblastic tumors
Parent terms: is a choriocarcinoma
Evidence codes: IEA electronic annotation

Associated genes (1):
- gpc3 (glypican 3): marker via orthology, IEA based on GPC3 (Hsa)
